UTP diphosphatase activity
Macaca mulatta, Gene Ontology annotations

Catalysis of the reaction: UTP + H2O = UMP + H+ + diphosphate.

Identifier: GO:0036221
Synonyms: uridine triphosphate pyrophosphohydrolase activity
Parent terms: is a nucleoside triphosphate diphosphatase activity
Aspect: molecular function
Evidence codes: IEA electronic annotation

Genes annotated directly (2):
- ENPP1 (ectonucleotide pyrophosphatase/phosphodiesterase 1): enables, IEA
- ENPP3 (ectonucleotide pyrophosphatase/phosphodiesterase 3): enables, IEA
